Gene list: GOBP_MYELOID_LEUKOCYTE_MEDIATED_IMMUNITY
Species: Homo sapiens
Database: MSigDB 2026.2.Hs, GO biological process
Description: myeloid leukocyte mediated immunity
Exact source: GO:0002444

Members (99):
- STXBP2 (syntaxin binding protein 2)
- F2 (coagulation factor II, thrombin)
- MRGPRX2 (MAS related GPR family member X2)
- FCGR2B (Fc gamma receptor IIb)
- TRAF3IP2 (TRAF3 interacting protein 2)
- VAMP7 (vesicle associated membrane protein 7)
- SNX4 (sorting nexin 4)
- DDX1 (DEAD-box helicase 1)
- CTSG (cathepsin G)
- FCAR (Fc alpha receptor)
- VAMP8 (vesicle associated membrane protein 8)
- LGALS9 (galectin 9)
- SCN11A (sodium voltage-gated channel alpha subunit 11)
- DDX21 (DExD-box helicase 21)
- SLC11A1 (solute carrier family 11 member 1)
- FCGR2C (Fc gamma receptor IIc (gene/pseudogene))
- MILR1 (mast cell immunoglobulin like receptor 1)
- IGHG1 (immunoglobulin heavy constant gamma 1 (G1m marker))
- RIGI (RNA sensor RIG-I)
- ARG1 (arginase 1)
- FERRY3 (FERRY endosomal RAB5 effector complex subunit 3)
- CX3CR1 (C-X3-C motif chemokine receptor 1)
- UNC13D (unc-13 homolog D)
- GAB2 (GRB2 associated binding protein 2)
- PCYOX1L (prenylcysteine oxidase 1 like)
- JAGN1 (jagunal vesicle mediated transporter 1)
- DNASE1 (deoxyribonuclease 1)
- SNAP23 (synaptosome associated protein 23)
- CD177 (CD177 molecule)
- FCGR1A (Fc gamma receptor Ia)
- IL6R (interleukin 6 receptor)
- ADGRE2 (adhesion G protein-coupled receptor E2)
- FCGR3A (Fc gamma receptor IIIa)
- MPO (myeloperoxidase)
- ACE (angiotensin I converting enzyme)
- CD300A (CD300a molecule)
- PLA2G3 (phospholipase A2 group III)
- SPHK2 (sphingosine kinase 2)
- ITGB2 (integrin subunit beta 2)
- SYK (spleen associated tyrosine kinase)
- DAO (D-amino acid oxidase)
- F2RL1 (F2R like trypsin receptor 1)
- SLC18A2 (solute carrier family 18 member A2)
- FCER1A (Fc epsilon receptor Ia)
- FCGR2A (Fc gamma receptor IIa)
- TREM1 (triggering receptor expressed on myeloid cells 1)
- KMT2E (lysine methyltransferase 2E (inactive))
- CD84 (CD84 molecule)
- SPI1 (Spi-1 proto-oncogene)
- TICAM1 (TIR domain containing adaptor molecule 1)
- CHGA (chromogranin A)
- S100A13 (S100 calcium binding protein A13)
- GATA1 (GATA binding protein 1)
- RAC2 (Rac family small GTPase 2)
- ELANE (elastase, neutrophil expressed)
- CLNK (cytokine dependent hematopoietic cell linker)
- FES (FES proto-oncogene, tyrosine kinase)
- ANXA3 (annexin A3)
- TYROBP (transmembrane immune signaling adaptor TYROBP)
- GATA2 (GATA binding protein 2)
- GPR15LG (G protein-coupled receptor 15 ligand)
- STXBP3 (syntaxin binding protein 3)
- FCGR3B (Fc gamma receptor IIIb)
- KIT (KIT proto-oncogene, receptor tyrosine kinase)
- CBL (Cbl proto-oncogene)
- STAP1 (signal transducing adaptor family member 1)
- RAB44 (RAB44, member RAS oncogene family)
- CCL3 (C-C motif chemokine ligand 3)
- ADAM17 (ADAM metallopeptidase domain 17)
- GNAQ (G protein subunit alpha q)
- TAC1 (tachykinin precursor 1)
- ITGAM (integrin subunit alpha M)
- STX4 (syntaxin 4)
- GNAI1 (G protein subunit alpha i1)
- CARD9 (caspase recruitment domain family member 9)
- PIK3CG (phosphatidylinositol-4,5-bisphosphate 3-kinase catalytic subunit gamma)
- ADORA3 (adenosine A3 receptor)
- PDPK1 (3-phosphoinositide dependent protein kinase 1)
- HLA-E (major histocompatibility complex, class I, E)
- STXBP1 (syntaxin binding protein 1)
- VAMP2 (vesicle associated membrane protein 2)
- IL6 (interleukin 6)
- MAVS (mitochondrial antiviral signaling protein)
- DNASE1L3 (deoxyribonuclease 1L3)
- FGR (FGR proto-oncogene, Src family tyrosine kinase)
- PIK3CD (phosphatidylinositol-4,5-bisphosphate 3-kinase catalytic subunit delta)
- AZU1 (azurocidin 1)
- WDR1 (WD repeat domain 1)
- GRP (gastrin releasing peptide)
- NR4A3 (nuclear receptor subfamily 4 group A member 3)
- BTK (Bruton tyrosine kinase)
- IGHE (immunoglobulin heavy constant epsilon)
- DHX36 (DEAH-box helicase 36)
- IRAK4 (interleukin 1 receptor associated kinase 4)
- SERPINB9 (serpin family B member 9)
- FCGR1BP (Fc gamma receptor Ib, pseudogene)
- CCR2 (C-C motif chemokine receptor 2)
- PLA2G1B (phospholipase A2 group IB)
- LYN (LYN proto-oncogene, Src family tyrosine kinase)
